microRNA set: Role of Osx and miRNAs in tooth development
Species: Homo sapiens
Database: miEAA, miRPathDB WikiPathways mature

microRNAs (15):
hsa-miR-135a-5p, hsa-miR-135b-5p, hsa-miR-145-5p, hsa-miR-146a-5p, hsa-miR-152-3p, hsa-miR-204-5p, hsa-miR-205-5p, hsa-miR-206, hsa-miR-23b-3p, hsa-miR-29a-3p, hsa-miR-326, hsa-miR-34a-5p, hsa-miR-34c-5p, hsa-miR-512-5p, hsa-miR-9-5p
